Gene set: Mahvash disease
Species: Homo sapiens
Database: Enrichr library Rare Diseases AutoRIF Gene Lists
Set type: genes associated with a disease
Resource: https://amp.pharm.mssm.edu/geneshot/

Genes (13):
ANXA1, ARG1, BAP1, CPD, EGFR, FAP, GCGR, MEN1, PRKAR1A, PTH, REN, RHOD, SDHB
